Kinase: EGFR (epidermal growth factor receptor)
Organism: Homo sapiens
Source: PTMsigDB
Category: kinase substrate sites curated by PhosphoSitePlus

Substrates and sites (52):
- PDP1 (pyruvate dehydrogenase phosphatase catalytic subunit 1): Y381
- GPRC5A (G protein-coupled receptor class C group 5 member A): Y350; Y320; Y317; Y347
- HDAC6 (histone deacetylase 6): Y570
- LYN (LYN proto-oncogene, Src family tyrosine kinase): Y32
- SHC3 (SHC adaptor protein 3): Y218; Y256; Y301; Y257; Y283; Y219
- USP8 (ubiquitin specific peptidase 8): Y810; Y717
- PRKDC (protein kinase, DNA-activated, catalytic subunit): T2609
- RGS16 (regulator of G protein signaling 16): Y168
- HDAC1 (histone deacetylase 1): Y72
- TLR3 (toll like receptor 3): Y858
- KCNN1 (potassium calcium-activated channel subfamily N member 1): Y109
- SPRED1 (sprouty related EVH1 domain containing 1): S105
- NIBAN2 (niban apoptosis regulator 2): Y593
- SOX2 (SRY-box transcription factor 2): Y277
- BECN1 (beclin 1): Y233; Y229; Y352
- PFKP (phosphofructokinase, platelet): Y64
- KCNJ4 (potassium inwardly rectifying channel subfamily J member 4): Y234
- CCDC88C (coiled-coil and HOOK domain protein 88C): Y2025
- EZR (ezrin): Y354; Y146
- SHC1 (SHC adaptor protein 1): Y194; Y272; Y195; Y239; Y240; Y317
- VAV2 (vav guanine nucleotide exchange factor 2): Y172; Y142; Y159
- PCNA (proliferating cell nuclear antigen): Y211
- LRRK1 (leucine rich repeat kinase 1): Y971
- AGO2 (argonaute RISC catalytic component 2): Y393
- SCD (stearoyl-CoA desaturase): Y14; Y55; Y41
- MYL12A (myosin light chain 12A): Y155
- STING1 (stimulator of interferon response cGAMP interactor 1): Y245
- EGFR (epidermal growth factor receptor): Y1092; Y1110; Y1197; Y1016; Y869; Y1172
- GNAI1 (G protein subunit alpha i1): Y320; Y155; Y154
- SQSTM1 (sequestosome 1): Y433
- PTPN1 (protein tyrosine phosphatase non-receptor type 1): Y66
- TRIP13 (thyroid hormone receptor interactor 13): Y206; Y56
- PTK2 (protein tyrosine kinase 2): Y5; Y194
- PPP2CA (protein phosphatase 2 catalytic subunit alpha): Y307
- GSTP1 (glutathione S-transferase pi 1): Y8; Y4; Y199
- ABCA1 (ATP binding cassette subfamily A member 1): S2054
- ASAP3 (ArfGAP with SH3 domain, ankyrin repeat and PH domain 3): Y34
- IKBKE (inhibitor of nuclear factor kappa B kinase subunit epsilon): Y179; Y153
- ANXA1 (annexin A1): Y21
- KCND3 (potassium voltage-gated channel subfamily D member 3): Y136
- EPB41 (erythrocyte membrane protein band 4.1): Y418
- PPARD (peroxisome proliferator activated receptor delta): Y108
- GAB1 (GRB2 associated binding protein 1): Y406; Y659; Y373; Y589; Y447; Y472; Y285; Y627
- CCDC50 (coiled-coil domain containing 50): Y304; Y279; Y217
- CTNNB1 (catenin beta 1): Y142; Y654
- PPARG (peroxisome proliferator activated receptor gamma): Y74
- PKM (pyruvate kinase M1/2): Y148
- PLD2 (phospholipase D2): Y296
- HIP1 (huntingtin interacting protein 1): Y152
- CCDC88A (coiled-coil and HOOK domain protein 88A): Y1799; Y1765
- ATM (ATM serine/threonine kinase): Y370
- PLCG1 (phospholipase C gamma 1): Y771; Y783
